Organism: Mus musculus
Source: miEAA, miRTarBase mature

microRNAs (1):
mmu-miR-223-3p

microRNA set: Gzmb
